Transcription factor: Ets2 (Ets proto-oncogene 2, transcription factor)
Species: Mus musculus
Database: TransmiR v3, literature

Activated microRNAs (7):
- mmu-mir-126: mouse endothelial cells, ChIP; PMID 29118970
- mmu-mir-17: PMID 24968297
- mmu-mir-18a: PMID 24968297
- mmu-mir-19a: PMID 24968297
- mmu-mir-19b-1: PMID 24968297
- mmu-mir-20a: PMID 24968297
- mmu-mir-92a-1: feedback loop; PMID 24968297

Repressed microRNAs (1):
- mmu-mir-124a: MIN6, Luciferase reporter assay; PMID 31754329
